Organism: Homo sapiens
Source: DisGeNET, all sources
Class: Finding

Score 0.1 to 0.3 (34):
- ATRX (ATRX chromatin remodeler)
- DNMT3A (DNA methyltransferase 3 alpha)
- HSPG2 (heparan sulfate proteoglycan 2)
- KRAS (KRas proto-oncogene, GTPase)
- SMAD4 (SMAD family member 4)
- KMT2A (lysine methyltransferase 2A)
- MYCN (MYCN proto-oncogene, bHLH transcription factor)
- PCNT (pericentrin)
- PGM3 (phosphoglucomutase 3)
- SMARCA2 (SWI/SNF related BAF chromatin remodeling complex subunit ATPase 2)
- TBX1 (T-box transcription factor 1)
- PCGF2 (polycomb group ring finger 2)
- DGCR6 (DiGeorge syndrome critical region gene 6)
- ESS2 (ess-2 spliceosome associated protein)
- CACNA1G (calcium voltage-gated channel subunit alpha1 G)
- TRIP12 (thyroid hormone receptor interactor 12)
- RECQL4 (RecQ like helicase 4)
- DGCR2 (DiGeorge syndrome critical region gene 2)
- GPC6 (glypican 6)
- MED13L (mediator complex subunit 13L)
- RBMX (RNA binding motif protein X-linked)
- EFEMP2 (EGF-like fibulin extracellular matrix protein 2)
- LARP7 (La ribonucleoprotein 7, transcriptional regulator)
- DGCR8 (DGCR8 microprocessor complex subunit)
- TRMT1 (tRNA methyltransferase 1)
- TENM3 (teneurin transmembrane protein 3)
- GATAD2B (GATA zinc finger domain containing 2B)
- WDR35 (WD repeat domain 35)
- DOCK6 (dedicator of cytokinesis 6)
- TBL1XR1 (TBL1X/Y related 1)
- B9D2 (B9 domain containing 2)
- PHF6 (PHD finger protein 6)
- ARID2 (AT-rich interaction domain 2)
- SLC6A17 (solute carrier family 6 member 17)

Disease: Narrow palpebral fissure
UMLS: C2675021
